Organism: Homo sapiens
Source: KEA3, Cheng.KSIN library
Content: kinase-substrate interactions compiled by Cheng and colleagues

Substrates (8):
- CHEK1 (checkpoint kinase 1)
- CSNK2A2 (casein kinase 2 alpha 2)
- GNA12 (G protein subunit alpha 12)
- OTUD7B (OTU deubiquitinase 7B)
- PELI1 (pellino E3 ubiquitin protein ligase 1)
- PELI2 (pellino E3 ubiquitin protein ligase family member 2)
- SMARCB1 (SWI/SNF related BAF chromatin remodeling complex subunit B1)
- STAT3 (signal transducer and activator of transcription 3)

Kinase: IRAK1 (interleukin 1 receptor associated kinase 1)
